GO term: transmembrane receptor protein tyrosine kinase activator activity
Species: Gallus gallus
Database: Gene Ontology annotations
Description: Binds to and increases the activity of a transmembrane receptor protein tyrosine kinase.
Identifier: GO:0030297
Parent terms: is a protein tyrosine kinase activator activity; is a signaling receptor activator activity
Aspect: molecular function
Evidence codes: IBA biological aspect of ancestor; IDA direct assay; IEA electronic annotation

Genes annotated directly (1):
- AGRN (agrin): enables, IDA PMID:17012237; IBA

Genes annotated directly: enables, IEA (7):
DGKQ, EGF, GREM1, NGF, EREG, HBEGF, ANGPT4
